# N6-methyladenosine-containing RNA reader activity

Organism: Rattus norvegicus
Source: Gene Ontology annotations
Aspect: molecular function
Evidence codes: IBA biological aspect of ancestor; IDA direct assay; IEA electronic annotation; ISO sequence orthology; ISS sequence or structural similarity

A protein adaptor that recognizes and binds an RNA molecule modified by N6-methyladenosine (m6A), a modification present at internal sites of mRNAs and some non-coding RNAs.

Genes annotated directly (5):
- Igf2bp1 (insulin-like growth factor 2 mRNA binding protein 1): enables, ISS; IEA; ISO
- Prrc2b (proline-rich coiled-coil 2B): enables, ISO
- Ythdc1 (YTH N6-methyladenosine RNA binding protein C1): enables, IDA PMID:25389274; IBA; ISO
- Ythdf1 (YTH N6-methyladenosine RNA binding protein F1): enables, IBA; IEA; ISO
- Ythdf2 (YTH N6-methyladenosine RNA binding protein F2): enables, IBA; IEA; ISO

Genes annotated directly: enables, ISS; ISO (4):
- Fmr1 (fragile X messenger ribonucleoprotein 1)
- Hnrnpa2b1 (heterogeneous nuclear ribonucleoprotein A2/B1)
- Hnrnpc (heterogeneous nuclear ribonucleoprotein C)
- Prrc2a (proline-rich coiled-coil 2A)

Genes annotated directly: enables, IEA; ISO (5):
Rbm33, Igf2bp2, Ythdc2, Ythdf3, Igf2bp3

Identifier: GO:1990247
Parent terms: is a protein-RNA adaptor activity
